Organism: Homo sapiens
Source: Harmonizome dataset Roadmap Epigenomics Histone Modification Site Profiles
Set type: histone modification site profile
Association: gene-histone modification site profile associations by modification of histone near gene in cell or tissue
Measurement: histone DNA-binding by ChIP-seq

Genes (220):
DEFB124, GPR101, VAMP7, TRIM60, LOC100129520, M1AP, NAPSB, MIR663A, ROCK1P1, ACTR3BP5, OPRM1, STX6, ZPBP2, PABPC3, OGT, ZNF117, FOXD4, TM4SF19, LIN28B, ZNF280B, SUMO1P3, HOXD3, SNORA7A, NONO, PQBP1,
MYF5, PAXBP1, GAGE5, PCDHB15, LOC650226, NLRP11, SNORD115-17, XCR1, RTL5, MIR4773-2, SLITRK3, MIR4277, JADE3, DCAF12L1, OR4X2, ZBTB20-AS1, GAGE7, DUSP22, ZNF729, SNORD115-24, DCAF12L2, AIFM1, LOC401177, CDC27, MIR622,
LOC100506730, MIR218-2, NOS3, PAX9, TIMM17B, SLC16A2, FAM81B, PRSS38, GAGE4, GK2, GRIPAP1, PIGA, KDM3B, PHF2P1, CEACAM18, LOC100507205, TAF1L, ABCC12, CCDC140, ARHGAP6, BOLL, OTUD6A, ZNF716, EPCIP-AS1, DCAF8L1,
RPH3A, DIO3OS, ESX1, H2AC1, PRR23B, LAIR1, RPL39, FAM47C, LOC100130700, OR52M1, SATL1, GNL3L, PPEF1, SYCP2L, RIMBP2, POTEG, PRICKLE3, PDIA3P1, PIK3R5, MIR3689A, SLC35A2, NSDHL, HNRNPCL1, BAAT, HAR1A,
ELOVL2, PPP1R2C, IL1R2, SYN1, THAP5, SNORD2, BRWD3, PORCN, MIR3689E, RACGAP1P1, MIR127, MIR3689F, MIR892A, SAT1, PHKA2, H3C6, ANPEP, CUZD1, GAGE2C, VPS37B, MYL10, ADGRG4, MAGEC3, DNAJB9, LAS1L,
NKRF, LOC100132352, SPAG6, SYNGAP1, PPIG, FOXD4L1, NKAIN3, NKAP, GAGE2E, MCTP2, TRAPPC12, OR10A5, H2BC1, MUC16, FTMT, PRDM9, LOC100287704, OR10H3, NLRP4, COX7B, VTRNA1-3, SNORA11B, PRAMEF12, MAN2A1, OR2M1P,
SCIMP, NDUFA1, MIR4773-1, FSIP2, LOC100287834, SPATA31H1, GPR50, LRG1, MAGEC2, PAX3, ATP6AP2, GOLM2, CDR1, TPTE, SNX16, LINC00221, MED12, H2AC2P, LOC200726, FAM228A, CBLL2, DUSP21, PEG3, GBA1, FGF13,
RBM3, TBC1D25, SPACA1, SAGE1, LOC494141, ACOT9, YIPF6, KRTAP7-1, OR10H4, LONRF3, LINC02167, LOC648987, RNF17, IQCF4P, PRR23A, TM4SF19-DYNLT2B, PRB4, POU3F4, ARHGAP39, POTEC, MIR21, FLJ36000, ZIM2, NEFM, SPACA7,
MIR3689D2, MIR4718, LOC729506, MIR3689B, DEFA6, KRTAP4-6, CETN2, SLC35F3, TMEM47, LOC285593, KRTAP19-2, TRIM59, MIR10B, MIMT1, TFAMP1, EPCIP, MIR572, REREP3, IL1RAPL2, MIR3141

Gene list: H3K9me3_Breast Myoepithelial Cells
